EVX1
Homo sapiens, Harmonizome dataset JASPAR Predicted Human Transcription Factor Targets 2025

even-skipped homeobox 1. This gene encodes a member of the even-skipped homeobox family characterized by the presence of a homeodomain closely related to the Drosophila even-skipped (eve) segmentation gene of the pair-rule class. The encoded protein may play an important role as a transcriptional repressor during embryogenesis. [provided by RefSeq, Jul 2008] (NCBI Entrez Gene Database, 2128)

Link: https://ncbi.nlm.nih.gov/gene/2128
Set type: transcription factor
Association: target gene-transcription factor associations predicted using known transcription factor binding site motifs
Measurement: association by computational motif search

Genes (2002):
AKAP17A TMEM225B CACNG8 H4C15 OR8I2 CFAP73 CELF5 API5 DDI2 OR8H2 OR2L5 CCDC172 OR4Q2 OR4K17 GABRA1 CYLC2 ITGA10 COPS2 ZNF536 PRR20E CXCL10 OR8H3 DUXB TTC8 NPVF
LIPI GRIA1 GRID2 OR51A7 OR4F15 TRPA1 DEFB112 P2RY12 ZNF160 SLC34A2 TAAR8 RFPL4AL1 OR8U1 ZFAND2B SMARCAD1 FCRLB CPNE2 OR4F17 GOLGA8T GOLGA8H GOLGA8J CD200R1 FABP9 MAPRE2 GPHRA
STRADB GLMN OR4P4 OR2L2 LRRC69 LGSN OR5AR1 RGS21 RRH OR5T1 OR2T11 DEFB114 PNKD OR6C6 PTPMT1 H2AP VAMP7 PDK4 CST8 RIPOR1 RFPL4A GOLGA8N GMNC RRAGB DTHD1
OR10K2 SLC9A4 POLR1B EYS SPRYD4 MEF2C PEX7 H3C7 TRAFD1 ADH7 TAS2R10 TRIM64 FMO4 TAX1BP1 OR4M2B LRRC19 OR1C1 SPTA1 PMEL DEFB113 KCNMB3 NNT OR5AL1 OR4N5 DEFB110
MRNIP KRTAP2-2 TM9SF4 PCDHB11 PCNX4 DMTF1 OR5T3 DHRS2 TBX5 OR6C3 KNL1 TACC1 ENAM CDH19 IFIT3 CDC14A DNASE2B OR4E2 SCPPPQ1 COQ5 CPM SLC44A2 DOT1L PP2D1 DNAI7
GPR141 HTR3E FGF12 OR10K1 MRPL48 FOXC2 SSU72L6 TUSC3 SLC15A5 NIPSNAP3A SLC25A46 FAM47E-STBD1 TAAR9 NDNF GJE1 DNM3 ZRANB1 ZNF124 ZFHX4 SLC38A1 GMNN RXFP2 CRLF2 NPFFR2 OSTN
SSU72L5 HECA CNTNAP2 BUB1B-PAK6 DSCAM MSR1 KCNJ2 SNRPN TMEM178A CATSPERB PLN TSPAN19 LRRN3 RNASE9 LRRIQ1 FNDC7 WFDC10A PGC RBM27 KLHL41 IFNE GIMD1 TMPRSS11D PTP4A1 MON1B
IFNG PITRM1 CRISP2 VSIG2 SPINT4 OR6C2 OR52J3 ZFP37 PCDHGB7 OR10A7 PCDHB15 CRNKL1 OR10A4 IL17F CFAP126 TRAK2 EYA4 CFAP54 PBX1 OR4C13 STXBP3 CARD18 OR11H4 OR2A7 LYRM9
CCR2 MRPS35 TSLIG3B SMIM30 GOLGA8B B4GALNT2 OR4M1 FFAR4 TGFBR1 VCX3B ATP6V0D2 OR2T5 OR5D18 TEX50 FOSB CARD8 KRTAP20-3 PMPCB PCDHA8 OR4C16 KLRC4 HTR3A PSG8 FGB HIGD1B
ACSM3 LYPLAL1 OR2K2 FGG RNF220 NCR1 CDH15 RPL38 OR2A12 COPS4 CPA4 MED12 SLC1A6 ETFRF1 TRAPPC3L WDR76 MFAP1 ZMPSTE24 ASB11 GSTA5 GOLGA1 VPS72 CCDC152 CLDN12 GNG11
CD200R1L NKAPL OR5L1 OR4C6 ITGBL1 NFAT5 ERCC1 ARTN GRWD1 GIMAP2 MYH4 NR2F2 RNF20 PGAP4 ETFBKMT SULT1E1 PCDHA10 LPAR4 TRPM8 MFN1 FRMPD4 CR2 APOOL SLCO1B3 KLB
MIPEP CAPN7 RBM33-DT AFF3 ALMS1 FSTL5 GOLGA8Q SMR3A UBQLNL A1CF MMP10 NMUR2 PRR27 CLCN5 RFTN2 OR4K5 TTC39C NEO1 IDO2 NEBL FMO3 MIURF FCER1A SFTA2 LYG2
OR10G7 SLC26A3 DMXL1 DORIP1 OR13C5 PI3 AGR3 MMP1 OR4Q3 NOX3 OR1B1 ADH6 ICOS OR10AG1 MS4A3 SPRY1 COL14A1 SUGCT ACSS3 CMC2 SLC13A1 OTOL1 STEAP2 FABP2 OR4K2
CD163L1 PCDHB14 POU2F1 OR52N4 NDUFAF5 BMP4 OR1L3 CCNB3 AP1AR OR8B8 XIRP2 MRPL15 RBMXL2 OMD ZKSCAN2 SGMS2 ANKEF1 MRPL54 DSG4 TAFA2 SLC39A13-AS1 KIF20B KDM3A VAPB ZBBX
IL22RA2 GARIN4 RFPL4B SOSTDC1 KLHL5 ZBTB40 TCIM TAAR2 CHRNA9 EPGN AAR2 MAP3K19 EPYC PLA2G4A GALNT15 ANGPTL3 DKK2 UBE2NL EQTN PDE6C HTR3B LEAP2 MYH8 JHY EFCAB11
DCN IBSP HSD17B2 TDP1 ABCA10 PIK3C2G FUT5 TRIM49D2 OR4C11 OR52H1 ZNF770 SLC9A9 SHROOM3 ZFC3H1 EYA1 CENPI OR5W2 SLC39A12 ADPRH OR8J2 DTX3L RPE65 SMCP SLC31A2 OR4D10
MMP12 GLRA2 PHKA1 FPGT-TNNI3K GLB1L3 SPATA9 KRTAP20-4 DNAJB13 CEP41 OR4S2 PRRG4 DMAC1 FSHB BTG4 OR6P1 VCX NUBPL FAM186B PPM1A METAP2 HOATZ LOC105378220 LIPH OR9H1 PPIAL4E
APOL3 PTPN11 SH2D1A RPAIN OR5D16 RPL6 SH3YL1 OR10H2 NECTIN3 NCOA7 ANKRD53 ODAM OR8K5 ABCC1 VCL SRSF8 ICMT COX7A2 COG3 TRPC6 GKN2 BRIX1 AZU1 CENPO JAG1
ING3 KLRF1 WDR26 AMPD1 PRSS27 NMS RNF10 SPSB1 TLE2 UBE2E3 NHLH2 BCKDK MAGEA4 S1PR3 FKBP7 BICRA ETNK1 PMF1-BGLAP TRIP4 FAABTP PCLAF DLX1 CHCHD2 CPA5 TRIM22
MSRB3 L3MBTL1 OR4L1 UBA3 OR2AP1 PDE8B OR6Y1 KRT24 ENTHD1 GJA8 SCYL2 CLEC17A DEFB130A FYCO1 OR5L2 PCGF6 GFRA1 CD163 SAMD9L OR8B3 ZNF519 BMPER OR10G8 CYP7A1 OR5V1
TBR1 HIVEP2 GFRAL OR2L3 GABRR2 GLYATL3 IL33 OR5I1 CD101 ELMOD1 LUZP2 ERC2 BRINP2 TNFAIP3 DEFB106A SERF1A SERF1B CXXC4 LYRM7 PRXL2A GPRC6A SLC38A9 CERKL RGS18 ADAMTS13
MC2R ARHGEF26 GTPBP1 REXO2 CLEC3B IMPG1 SPDYE8 OR8J3 LHX8 PAQR3 TPX2 SPINK14 GLYAT OR11H7 NPIPB11 PBRM1 MYPN HRNR CLDN17 AK5 CSNK2A2IP MGA PPIG MUC15 DEFB107B
DUSP28 CLEC7A PRKG2 AGPAT5 GABRG2 OR8K1 CLEC2D CR1 PCDHGB3 KLRC1 ABCC9 TAS2R39 OR5H6 GZMH GHRHR PABPC5 CSN1S1 CLDN14 TNFRSF11B GRAMD2B IGF2R PCDHA11 CYP3A43 B3GLCT UBAP1L
OR2A1 NUP205 PRR23D2 TRIM51G DCTN3 PHLPP1 KRTAP4-9 IL18R1 LOC100996750 TNFSF15 HYAL4 TXLNB LDHB COL4A2 SLC25A16 ITFG1 DTX4 AASDHPPT CSF1 CEP128 RBMX KRT28 DRC8 TMEM165 SORBS2
OR4A47 SMU1 RRM2 IGSF6 FBXO45 RNF125 SALL4 PALMD GULP1 COL28A1 RNF222 HTN3 ALG13 EI24 DSPP NAALAD2 B3GNT4 SEC24C DCBLD1 OR4K14 COLEC10 KLRC2 LURAP1L PM20D2 AP5M1
IGSF23 MCM3AP MALRD1 UBN2 MINDY2 CFAP300 SLC25A33 HMBS MUC7 PREX2 ZNF93 PTPRU OR6K3 UTS2 CFH IFT88 ADGRL2 SERPINI2 CCDC179 OR5H15 KLRB1 ACRV1 HYLS1 DYTN TECRL
ANGPTL1 PRC1 ANKRD30B MAGOHB XTBD1 TMC1 CDK10 OR4C15 ARPP21 SNX7 RCBTB2 PCDHGA10 HOXC4 RBM46 ITPRID1 KDM4F SORBS3 TMC5 QPCT GPR65 KLF7 KRTAP19-3 THEMIS PFDN4 MYRFL
PCDHA6 S1PR1 CYLC1 H2BC4 OR13C2 TMED6 MUSK TARBP2 MEI4 VWA5A SCYGR2 STS VWA2 RPA3 ACBD7 HTR2A CD83 OR4E1 GORASP2 MMP27 RDH12 ZNF880 MBD3L5 PRODH2 SLMAP
SACK1B RTCA VMA21 UBXN4 TFEC ARHGEF33 CNTN1 GPSM2 F8 BCO2 JADE3 GPR32 HAO1 GARIN1B LRRC28 SERPINB3 SERPINB4 ARL13A VSTM4 KRTAP17-1 COX6A2 RPS6KB1 EFCAB3 KERA CLK4
EXOSC3 CYP2C19 TUBD1 ANXA1 SDC2 NECAP1 TRIM40 DTNA PGAP1 GPR52 ASB15 NR3C1 SNX24 OR6C4 KRTAP22-1 AWAT1 RASAL2 PNPLA8 OR52E5 VN1R5 SLF1 CPHXL NREP KCTD6 OR5M8
NAP1L2 LRRC39 PIAS2 BRPF3 GPR22 USP25 ZNF99 COX7C KIT DEPDC5 ADD3 CLDN18 STAT4 IL24 OR4D6 DAZL TFAP2B BAG2 ADRA1B TGM3 NR2F1 SGCA GLCCI1 PCDHA1 MAP1LC3C
LECT2 DISP1 DDAH1 REG3A CAPN13 OR2AT4 TMEM106B UNC5C SLC25A38 HOXA6 RETN SMIM17 PTHLH CTXN2 OR4K13 KLF5 PRAMEF17 PLSCR5 MARCKS TFAP2D PCDHGB5 MRPL40 MRPL47 IL12B SMG8
PPP1R3A OR10T2 ARSH SLC25A41 MEP1A ZNF431 OR5H1 MTNR1B SEMA3C OSTC YPEL2 HPGDS CNGB3 LMOD2 TMIGD3 ZC2HC1B KRTAP20-2 DSG3 OAS3 DGCR6L OR52R1 OR6F1 BCL2A1 OR2AK2 OR6C75
FZD1 MMP2 PARP15 OTOGL ZBTB33 CXCL9 MBD3L2 PEX19 CST9L SUPT6H IFNA8 OR5P3 VPS45 PVRIG OLAH IL2 SQOR CHST7 KRT39 IL27 AGAP4 MAPK4 P2RY13 OR4A16 CNKSR2
AARSD1 SPECC1 KLRC4-KLRK1 FOXG1 SARS2 WASF3 OR6C65 CEP290 FTO TINAGL1 CDC16 LIPJ ICE1 MARCHF7 FMC1-LUC7L2 WDR7 ZSCAN9 GPR45 CHIA DEFB125 NEUROD4 CD38 FAT4 OR4C46 OR6A2
ELSPBP1 RAB14 MAK16 OVOL2 CPAMD8 IL18RAP NGLY1 ADAM18 BHMT SPDL1 GPC6 AADAC OR56B1 CD82 LYZL1 RIOK3 MROH2A OR5AS1 RAMP2 SLC10A4 PLXNA2 LEMD3 MAGED4 MCU RPL36
LCLAT1 LIN28B RHNO1 RPS27L LCE3C RBM14-RBM4 AGMO KIFC3 EPHA3 NEIL1 TROAP NSUN6 ZP4 SPATS2L SLC7A2 CCDC74A TIMM50 NTNG2 TARDBP ADRM1 CA3 OR2W3 KCNMB4 FFAR3 MLLT3
ARL5B PARS2 SSBP1 CASP14 UCMA SELENOW ITGAV NDEL1 STARD3NL FANCC OR14J1 SCO1 ABCB1 UNCX IL15 MS4A1 OR9I1 MPV17L CLPSL1 GPA33 C6orf89 KIF2B YY2 METTL2B NDUFA8
SLC5A12 ASB14 NBPF19 IFNAR1 VANGL2 CRYAB ZMAT4 PTPRQ OR7C2 CDKL4 ASB4 FAM240A EVI2B SPATA13 GSTA1 GSTA2 VHL MAB21L2 TDRD15 MORC4 MANBAL CCNJ SLITRK5 SLITRK1 FLG2
ERCC6L PPP1R12B OR9K2 POLR1A RNASEL MACC1 TCEAL2 DNAJA1 FAM216B GNAS COX15 CYLD OR5F1 APTX CACNA1D NME9 AMTN IQCJ SCARB1 TMEM176B FAM24A SRI LIPK PCDHA5 MLPH
STAM FIGN NUBP2 ATP12A MSX2 MYH15 CASP10 ZFP1 TOR1AIP1 ZSCAN30 ZNF585A TMEM126A ZNF195 MYH1 FAM240B ZNF117 HLA-DQB2 GGA1 NAT9 RAPGEF3 CHMP6 OR7A5 RGS1 TRIM6-TRIM34 APBB1IP
POLR3F ZNF620 KRT222 EHF CNBD1 PRKG1 PMEPA1 IFI16 PLGLB2 CLCA4 BCAS4 ZBED3 NUP133 GABRG1 SNX12 ZNF619 CTIF DHRS9 RNASE7 GYS2 OR8S1 GUCY2D POSTN OR13D1 ARHGEF10L
ADAD1 NEU3 ERMP1 BCS1L CASP1 DMAP1 ERV3-1 CUTC ATP11C TRPS1 CFHR3 IMMP1L OR7C1 CCNG1 CSDE1 CXCL11 LEKR1 ZNF444 RPS8 TRPC1 MARCHF9 CMKLR2 DEFB130B SPATA31F1 SLC38A12
GALNTL6 PITPNC1 ASXL3 HSPA4L EMB FERMT3 OR2M2 ABCB5 TEAD1 TEX15 PCDHGA7 BPIFB6 EVA1A OR2M3 GLRX2 ZNF2 ERMN MPZL3 CELA2B ACSM4 IPO5 PPFIBP1 ANKUB1 SULT1C3 DBF4B
POLM EIF4EBP2 OR52A1 DEFB105B FBN2 CPLX4 EVI5 RASSF6 MPG OR2G3 NUDCD1 MAGED2 WWTR1 ELK4 ZNF235 ARHGAP11B ASPN ZNF107 OR4K1 TPBG SLC35G1 ZNF664 TRIM13 DHDH LCE1F
EDA RALGPS2 NKX2-2 PCDHB12 ARID2 FBXW10 OPN5 OPN3 OOSP1 GPR87 OR2L13 PYROXD1 RNF180 TRIM49C OR51M1 OCLN PAPOLG MTFP1 MTR TUT7 H3-3A H4C7 OR8B2 COX7A2L KBTBD2
EXT2 THYN1 CER1 ZDHHC22 GABRR3 MDFI PLXNA4 LGALS3 TRPC5OS TMCO5A PRAMEF26 HAUS6 MSS51 OR1A2 UMPS PPARG HEATR3 NTRK2 OR51B4 CDKL1 TMEM260 SYNGAP1 PLAAT1 TMEM273 H2AC11
MINDY4B SSU72L2 VPS13A RAB33B LRRC37A2 LSM6 HOXA2 INPP1 SMIM19 RIPPLY2 NRDE2 MRPL19 CCL18 TMSB4Y IL33R OR5D13 IL20RB KLHL4 CTLA4 OR2T12 ZKSCAN8 CYP4Z1 SULT1C4 GALNT18 OR10G9
GALNT5 LYPD6 SMC4 TENM3 RNF133 AFF1 SEC24A OR52B6 KNSTRN MTERF3 DET1 LMO1 CASP4 UGP2 OR8A1 SEMA6D MAGEB10 MYO3A TSLIG1 NUSAP1 ZNF583 GSPT2 JAGN1 OR51B2 ACP2
TNPO1 PCCB ACYP1 MYH2 GPR34 PANK2 SUCLG1 RTRAF HIKESHI GET1 MTRES1 RIGI TOGARAM2 ZNF892 SSU72L3 FUBP3 SKA3 TMEM252 OR5B2 MTUS2 TLR10 SEMG1 OR7G2 MYCN ADAM28
TNMD NLRP4 DEFB127 NEUROD1 OR5A2 SPAG6 MYO1B GTPBP8 GLIS3 HAUS2 OR12D2 ATP1B3 LRRC57 CRISP3 TRO CSRP3 PLEKHG7 OR5P2 MBNL2 KBTBD11 HINT3 RAB44 IFT22 PCDHB13 IL31RA
LIX1 PRKCH TBX6 NPIPB8 SHPRH RGMB TMEM106A MGAT4C SNU13 PCNX1 PPP1R2C FOXN3 SLC18A1 SMPD1 INPP4A OR2T33 RIPK2 KRTAP3-3 DPH2 NFKBIZ ANTXRL HOOK3 FAM50B DAPK2 ZNF708
DACT1 CAV2 KRTAP21-2 OR2T10 KRTAP6-3 OR9Q2 LALBA DTWD2 ABHD17C NEURL1B CD86 NCAM1 CCNY OR5AC2 USH2A IL37 WNT5B TDO2 CHD1L MYO16 WNT8B GPR183 RAB23 CHCHD1 BRMS1L
SDCBP ARSF CA1 PBOV1 ARHGAP33 NME5 CCNB2 IRAK3 TM4SF4 PCDHB6 CD40LG SEZ6 KIAA1586 FGD2 GJA9 CISD1 FSIP2 ZNF175 RALGPS1 PCDHA7 PCDHA9 ACMSD FAR1 KRTAP22-2 TMEM17
NT5C3B DEPTOR UBLCP1 TLR2 PLEKHA6 SLAMF7 SEMA3A NPIPB7 ZNF681 HADH GAPT USP43 ATG7 COMMD3 CYP2C8 SLC2A2 RALGAPB GASK1A OR52P1 NPIPB12 DEFB109B TMT1A PPIAP39 ITGAD TTC23
FBXO16 ERVV-1 KLHL15 WDR17 CLEC1B SMARCC1 DMRTA1 TTC21B ZNF595 ANKS4B CAPZA2 LMOD3 TRIM55 PROSER1 SPATA7 SPINK8 HAVCR1 SCRN3 SLC6A15 RNASE12 JAK2 DYNC2LI1 KLHL8 KRTAP19-5 OLR1
PCDHGB4 KRT18 UGT3A1 SCN3A QSER1 IL36RN MIPOL1 GEMIN2 ATXN7L3B KCTD4 IFT54 DPH6 NLRP11 KRTAP4-8 PCDHGA11 MRRF SPAG5 UBASH3B ADCYAP1 MPP2 OR5M11 SLC39A14 OR2G6 SLC35B1 ZNF691
OCSTAMP HEPACAM2 PKN2 OR52B4 CA13 CEP97 TMEM218 USP53 SENP5 SAMM50 KRTAP4-11 ADGB OTUD6B MYOM2 TNFSF11 CSTL1 PSMC2 FDX1 CASP8 KRT20 OR4C3 TMEM244 PCDHB3 THAP5 SOX4
OSBPL1A FPR1 IL12RB2 RAB43 PCDHA4 SAXO1 RRAGA PCDHB16 LTBP1 FIG4 SERTAD4 PYDC2 VIM DSG1 ESM1 PIK3C3 OR2J1 SUMO4 TEK TLR4 OR6K6 STK26 FURIN ZFP2 LRRC70
ASIC5 MRPS30 ARL14EPL NOSTRIN RPS7 VDAC2 OR6C68 CWC22 TRPC7 ZC3HAV1 GPX3 OR10H4 C3AR1 SELENOI H2AC25 KICS2 MPIG6B MTLN CIRSR SPATA31G1 AQP9 DDX56 SPACA7 VRK1 ATP6AP2
C1QTNF1 CARMIL1 STMP1 RAD9B MUC13 ZNF624 ALPK3 SNTN CCDC82 TAS2R19 B3GALT1 BTLA JRKL MS4A4A TMEM225 SAC3D1 OR5B21 DLC1 TAFA4 MAGT1 OSBP2 OR2M7 ZFP64 ERP29 PPP1R3C
CTTN NDUFB4 SCN8A DPPA3 MOGAT1 FAM184A PAPPA2 OR2T27 TCF7L2 ZNF17 CYB5R4 TARP LYRM1 ERI2 PNPLA5 TOX4 MLANA VN1R2 OR6N1 VEGFD GARIN2 GPC3 PLD3 CDCA4 HSFY2
KRTAP8-1 UCHL1 SCTR SLC22A7 MUC21 WDR54 PIGA PA2G4 RUNX1 IQCF5 CHMP7 SRD5A3 FOXN2 KRTAP3-1 PDHA2 SCN1A NOBOX ZIM3 PRSS38 CHCHD7 ROCK2 BBOX1 PLCL2 THNSL1 OR52K1
PCDHGA5 ZC3H6 ADAM2 POU1F1 CXCR4 DAPK1 HSD17B12 HSD17B13 ZNF546 GP2 HVCN1 APOH BMX CCDC7 TMEM150B ZKSCAN3 GLTPD2 AKR1A1 FER TMEM156 TMPRSS15 GSTO1 LARP1B XPR1 KCTD3
KCTD5 FAM171B COMMD3-BMI1 NABP1 NDUFB5 SPINK13 NPIPA5 KLHL28 FAM229B VPS26A OR51L1 GNAO1 MROH2B PLAG1 TNFAIP6 TNIP3 FSD2 TAS2R8 GABRA2 SLC30A6 CHGA ATG10 OSGIN2 IRAK2 PCDHB8
FGL2 GNL2 KDELR2 STK17A TMPRSS11E UQCRC2 OR1Q1 TMEM144 P2RY1 BCAP29 DDX46 SLFN12 ERI1 SP140 ITFG2 MYH10 PRRT1 DERA OR2L8 TRMT11 VSIG1 TRIM49B OR8G1 SERPINA7 HSPA4
RPN2 ZNF608 GCG COMMD4 SEMA4B PRRC2C ATOSA PABIR3 KRTAP26-1 SCUBE2 ZNF426 CSRNP3 PCDHGA2 EMP1 EFCAB8 OR6X1 GOLGA6L22 LPXN ADGRF3 SLC22A5 ASCL5 ZNF485 TAS2R13 HBB TIAM2
AFM CNTNAP4 TRIM15 MVK PLEKHG1 LIPM H2BC9 CALHM4 GOLGA6L25 WDR19 F13B ZGLP1 SIAH3 THAP1 LTA4H BCO1 SPATA45 PTRH2 GOLGA6D GOLGA6C GOLGA6B OR5H14 OR2M4 TRAPPC12 OR56A4
NSUN3 SRRM2 IL13RA1 FBXL5 OR3A2 CYBB TMEM181 AGO3 ANKRD37 FUT8 KCNH5 LRRC31 ANGPTL5 TPH2 ZNF765 RXRG ZNF268 FTSJ1 TCEAL7 MDM4 LCN15 MBTPS2 ZBED11 GNAT3 ROBO2
ARHGEF11 ADH1B ADH1A EHD1 TXNDC8 HEATR4 IGFL4 FIGNL1 TNFRSF13B IFNA2 IFNA1 RNF17 TMEM14B HABP2 CETN3 AMBP OR8D4 GOLGA6L9 GOLGA6L4 TMEM232 OR2A14 CCDC91 SAA2 GPR82 SOAT1
PKHD1 IARS2 HTRA1 SFTPA1 DEFB108B MRTFB COQ8A TEX46 OOSP4B OOSP4A OR1R1 KRTAP1-4 DCT OSTM1 ZNF596 MFSD11 APPL2 DTWD1 NDUFA12 ZWINT ATXN1L NR2E1 FAM227B LYZL4 MRGBP
CCDC83 ABCA5 NCK2 SLC39A13 SLC44A1 C1GALT1C1L TBC1D8B PPIAL4D PPIAL4G PARM1 SPRR1A RNPC3 NXT2 ZNF713 CHGB EHBP1 TMTC3 ANKRD22 MIER3 CD274 ARHGAP5 CDK7 CDK8 AKR1E2 TLR7
MNAT1 GKN1 CDSN ATF7IP PCDHGC3 RNF182 STX19 TWNK CFAP299 PPIAL4H OR14L1 TRAPPC6A GOLGA8A PCNP REG1A HPCA MNDA PSG9 PSG3 UBXN11 SORCS3 ANKFN1 CD52 CYP27C1 MT1F
RFC3 TUBAL3 PSG11 PSMD9 LPL SLC25A24 ZNF486 INTS8 GAP43 CDK15 MSI2 LUM KYNU RGPD1 BIRC3 MID2 SNAP23 ZNF106 EHHADH CCDC61 PLXDC2 VTA1 ARHGEF7 SLC5A4 CCDC117
ZNF326 RNASEH1 FCER2 SYVN1 BAZ2B YARS2 SPDYA SASH3 PPOX DNAL1 DAD1 ZNF689 OR10C1 PELI2 CEACAM8 USP5 SPART ARSL DOP1A PGAP6 RTL9 SYT15B CHMP1B TRIML2 IL21
ASXL1 TSPAN13 TYR HMGB4 HOXA1 AICDA SFRP4 NEDD1 CLEC4M KCNF1 PDXDC1 CST9 ABCG1 TMCC2 ZHX2 GNG5 DDX5 PRR5L MSTN LRIG3 FAM114A2 RNF141 CDC20 TCN1 SNX10
KRTAP13-2 SGCD SNRNP70 EXOC4 SPTSSA C1D USP13 TJP1 SENP8 RPL17-C18orf32 OGN MFAP3 NOL6 HADHB CCL7 TMEM191B KRTAP21-1 UGT1A7 OR2A42 TMEM176A BTN1A1 LRRTM4 LNP1 ARHGEF4 OR11H6
YTHDC2 ZNF18 TMPRSS11B DNAI2 OR2A5 RTCB NIPA1 GZMK C1QTNF3 KRTAP6-1 NPIPB3 NPIPB4 OR7D4 TRIM38 CYP2C9 DUSP5 FKBP4 TMOD4 TMOD1 TOMM70 TMEM94 VXN SMIM35 EPCIP SNRPD2
PSG5 MRAP ARG2 OR7E24 UBQLN2 CERS4 CDC5L NSUN7 ACSM5 ZNF214 USP32 KCNJ16 ASL GALNT1 GPRASP1 CEP44 PPP4R2 RTP1 TMC2 CTPS1 RAB3IP WWC1 UBE2F LRRC2 CNN2
TCHHL1 PSMC6 MYBPC1 RWDD1 ADGRG4 EHD2 CYTIP BNIP1 TVP23C-CDRT4 ARK2N RNF215 GRHL3 PDILT PEX5 POMP TNFRSF17 CD79A FGGY MSMO1 EAPP RNF185 PRPF38A LMNTD1 JADE2 SEMA4F
TENT2 PLPPR4
